Gene set: astroglia
Species: Homo sapiens
Database: Harmonizome dataset GeneRIF Biological Term Annotations
Description: Neuroglia tissue made up of astrocytes. (BRENDA Tissue and Enzyme Source Ontology, BTO_0003852)
Set type: biological term
Association: gene-biological term associations from literature-supported statements describing functions of genes
Measurement: association by literature curation

Genes (11):
- FN1 (fibronectin 1)
- FAAH (fatty acid amide hydrolase)
- MMP2 (matrix metallopeptidase 2)
- APP (amyloid beta precursor protein)
- MMP9 (matrix metallopeptidase 9)
- SNCA (synuclein alpha)
- AQP4 (aquaporin 4)
- CNR2 (cannabinoid receptor 2)
- HMOX1 (heme oxygenase 1)
- KCNJ10 (potassium inwardly rectifying channel subfamily J member 10)
- MAPT (microtubule associated protein tau)
